# positive regulation of cell growth involved in cardiac muscle cell development

Organism: Gallus gallus
Source: Gene Ontology annotations
Aspect: biological process
Evidence codes: IEA electronic annotation

Any process that increases the rate, frequency, or extent of the growth of a cardiac muscle cell, where growth contributes to the progression of the cell over time from its initial formation to its mature state.

Genes annotated directly (1):
- IGF1 (insulin like growth factor 1): involved in, IEA

Identifier: GO:0061051
Parent terms: is a positive regulation of cardiac muscle hypertrophy; is a positive regulation of cell growth; is a positive regulation of striated muscle cell differentiation; is a positive regulation of cardiac muscle tissue growth; is a regulation of cell growth involved in cardiac muscle cell development
Regulates: positively regulates cell growth involved in cardiac muscle cell development
